microRNA set: ANO6
Species: Homo sapiens
Database: miEAA, NPInter mature

microRNAs (44):
- hsa-miR-106a-3p
- hsa-miR-106b-3p
- hsa-miR-1264
- hsa-miR-135a-5p
- hsa-miR-135b-3p
- hsa-miR-136-3p
- hsa-miR-145-3p
- hsa-miR-17-3p
- hsa-miR-182-3p
- hsa-miR-186-3p
- hsa-miR-20a-3p
- hsa-miR-20b-3p
- hsa-miR-302a-3p
- hsa-miR-302b-3p
- hsa-miR-302c-3p
- hsa-miR-302d-3p
- hsa-miR-302e
- hsa-miR-3116
- hsa-miR-3143
- hsa-miR-3154
- hsa-miR-3163
- hsa-miR-372-3p
- hsa-miR-373-3p
- hsa-miR-4251
- hsa-miR-4324
- hsa-miR-450b-3p
- hsa-miR-466
- hsa-miR-494-3p
- hsa-miR-514a-3p
- hsa-miR-514b-3p
- hsa-miR-519d-3p
- hsa-miR-520a-3p
- hsa-miR-520b-3p
- hsa-miR-520c-3p
- hsa-miR-520d-3p
- hsa-miR-520e-3p
- hsa-miR-520f-3p
- hsa-miR-524-3p
- hsa-miR-526b-3p
- hsa-miR-580-3p
- hsa-miR-589-3p
- hsa-miR-615-3p
- hsa-miR-9-3p
- hsa-miR-93-3p
